GO term: piccolo histone acetyltransferase complex
Species: Schizosaccharomyces pombe
Database: Gene Ontology annotations
Description: A heterotrimeric H4/H2A histone acetyltransferase complex with a substrate preference of chromatin over free histones. It contains a subset of the proteins found in the larger NuA4 histone acetyltransferase complex; for example, the S. cerevisiae complex contains Esa1p, Yng2p, and Epl1p.
Identifier: GO:0032777
Parent terms: is a protein-containing complex
Aspect: cellular component
Evidence codes: IBA biological aspect of ancestor

Genes annotated directly (1):
- epl1 (NuA4 histone acetyltransferase core complex-Piccolo HAT module linker protein Epl1): part of, IBA
